Organism: Homo sapiens
Source: Probes & Drugs

Targets (27):
- CYP2C9 (cytochrome P450 family 2 subfamily C member 9): biochemical pActivity 4.9
- ABCC8 (ATP binding cassette subfamily C member 8): inhibitor
- NR1I2 (nuclear receptor subfamily 1 group I member 2): biochemical pActivity 4.83
- RARB (retinoic acid receptor beta): cellular pActivity 4.62
- NR1I3 (nuclear receptor subfamily 1 group I member 3): biochemical pActivity 5.32
- FBXO3 (F-box protein 3): biochemical pActivity 4.75
- KDM4E (lysine demethylase 4E): biochemical pActivity 5.1
- KCNJ10 (potassium inwardly rectifying channel subfamily J member 10): binding agent
- PDE4D (phosphodiesterase 4D): biochemical pActivity 5.85
- KCNJ8 (potassium inwardly rectifying channel subfamily J member 8): inhibitor
- CYP3A4 (cytochrome P450 family 3 subfamily A member 4): biochemical pActivity 5.0
- AMPC: biochemical pActivity 4.25
- TBXA2R (thromboxane A2 receptor): biochemical pActivity 4.96
- NR1H3 (nuclear receptor subfamily 1 group H member 3): biochemical pActivity 5.2
- NR1H2 (nuclear receptor subfamily 1 group H member 2): biochemical pActivity 5.57
- RARA (retinoic acid receptor alpha): cellular pActivity 4.66
- NR3C1 (nuclear receptor subfamily 3 group C member 1): biochemical pActivity 5.05
- HIF1A (hypoxia inducible factor 1 subunit alpha): biochemical pActivity 5.6
- HPGD (15-hydroxyprostaglandin dehydrogenase): biochemical pActivity 4.85
- RARG (retinoic acid receptor gamma): cellular pActivity 5.58
- ABCB11 (ATP binding cassette subfamily B member 11): biochemical pActivity 5.77; cellular pActivity 4.94
- HTR2A (5-hydroxytryptamine receptor 2A): cellular pActivity 4.89
- PDE3A (phosphodiesterase 3A): biochemical pActivity 5.28
- ABCC3 (ATP binding cassette subfamily C member 3): cellular pActivity 4.62
- LMNA (lamin A/C): biochemical pActivity 5.85
- HSD17B10 (hydroxysteroid 17-beta dehydrogenase 10): biochemical pActivity 4.9
- ABCC4 (ATP binding cassette subfamily C member 4 (PEL blood group)): cellular pActivity 5.2

Compound: GLIQUIDONE
